Gene list: dna recombinase mediator complex
Species: Homo sapiens
Database: Harmonizome dataset GO Cellular Component Annotations 2015
Description: A protein complex containing accessory proteins which bind a recombinase (e.g. Rad51) and bind single-stranded DNA (ssDNA), and promote nucleation of the recombinase onto ssDNA. (Gene Ontology, GO_0033061)
Link: http://amigo.geneontology.org/amigo/term/GO:0033061
Set type: cellular component

Genes (7):
XRCC2, SWI5, RAD51D, XRCC3, SFR1, RAD51C, RAD51B
